# IRF7 (human)

Organism: Homo sapiens
Source: Enrichr library TRANSFAC and JASPAR PWMs
Set type: genes with a predicted binding motif of a transcription factor near the promoter
Resource: http://jaspar.genereg.net/html/DOWNLOAD/

Genes (99):
- RPS27A (ribosomal protein S27a)
- TUBA4A (tubulin alpha 4a)
- MMP26 (matrix metallopeptidase 26)
- MTIF2 (mitochondrial translational initiation factor 2)
- TAGAP (T cell activation RhoGTPase activating protein)
- DVL3 (dishevelled segment polarity protein 3)
- PSMB2 (proteasome 20S subunit beta 2)
- FLNC (filamin C)
- TMEFF1 (transmembrane protein with EGF like and two follistatin like domains 1)
- PHB1 (prohibitin 1)
- IFNL1 (interferon lambda 1)
- DHX33 (DEAH-box helicase 33)
- CYSLTR2 (cysteinyl leukotriene receptor 2)
- ZP3 (zona pellucida glycoprotein 3)
- DRG2 (developmentally regulated GTP binding protein 2)
- CBY3 (chibby family member 3)
- IFT88 (intraflagellar transport 88)
- PYCARD (PYD and CARD domain containing)
- GPHRB (golgi pH regulator B)
- SAXO5 (stabilizer of axonemal microtubules 5)
- CCL3L1 (C-C motif chemokine ligand 3 like 1)
- POLR2G (RNA polymerase II subunit G)
- GPHRA (golgi pH regulator A)
- TSSK4 (testis specific serine kinase 4)
- AIFM2 (AIF family member 2, ferroptosis suppressor)
- PRKCH (protein kinase C eta)
- EIF3C (eukaryotic translation initiation factor 3 subunit C)
- ZNF257 (zinc finger protein 257)
- RND1 (Rho family GTPase 1)
- CEACAM19 (CEA cell adhesion molecule 19)
- CCL3L3 (C-C motif chemokine ligand 3 like 3)
- ZNF212 (zinc finger protein 212)
- PDE4C (phosphodiesterase 4C)
- ERCC2 (ERCC excision repair 2, TFIIH core complex helicase subunit)
- ZNF500 (zinc finger protein 500)
- RNH1 (ribonuclease/angiogenin inhibitor 1)
- SYTL3 (synaptotagmin like 3)
- CSE1L (chromosome segregation 1 like)
- GMPS (guanosine monophosphate synthase)
- CARNS1 (carnosine synthase 1)
- ATG4D (autophagy related 4D cysteine peptidase)
- FAM220A (family with sequence similarity 220 member A)
- SAT2 (spermidine/spermine N1-acetyltransferase family member 2)
- LRRC66 (leucine rich repeat containing 66)
- DOLK (dolichol kinase)
- SLC38A11 (solute carrier family 38 member 11)
- SSC4D (scavenger receptor cysteine rich family member with 4 domains)
- CTSW (cathepsin W)
- TOM1L2 (target of myb1 like 2 membrane trafficking protein)
- RAB10 (RAB10, member RAS oncogene family)
- DDAH1 (dimethylarginine dimethylaminohydrolase 1)
- SCARB1 (scavenger receptor class B member 1)
- FAM209B (family with sequence similarity 209 member B)
- TMEM169 (transmembrane protein 169)
- GGNBP2 (gametogenetin binding protein 2)
- L1CAM (L1 cell adhesion molecule)
- NEK6 (NIMA related kinase 6)
- DCST1 (DC-STAMP domain containing 1)
- TET1 (tet methylcytosine dioxygenase 1)
- STYX (serine/threonine/tyrosine interacting protein)
- SHBG (sex hormone binding globulin)
- SPTLC1 (serine palmitoyltransferase long chain base subunit 1)
- RS1 (retinoschisin 1)
- RPAIN (RPA interacting protein)
- DDX46 (DEAD-box helicase 46)
- ATIC (5-aminoimidazole-4-carboxamide ribonucleotide formyltransferase/IMP cyclohydrolase)
- PSMB11 (proteasome subunit beta 11)
- SLC44A4 (solute carrier family 44 member 4)
- ZYG11B (zyg-11 family member B, cell cycle regulator)
- IDE (insulin degrading enzyme)
- MAMSTR (MEF2 activating motif and SAP domain containing transcriptional regulator)
- IRF7 (interferon regulatory factor 7)
- CSTF2 (cleavage stimulation factor subunit 2)
- ALPK1 (alpha kinase 1)
- ASH1L (ASH1 like histone lysine methyltransferase)
- SPO11 (SPO11 initiator of meiotic double strand breaks)
- CENPM (centromere protein M)
- QPRT (quinolinate phosphoribosyltransferase)
- GTF3C6 (general transcription factor IIIC subunit 6)
- TJAP1 (tight junction associated protein 1)
- WFDC9 (WAP four-disulfide core domain 9)
- KLC3 (kinesin light chain 3)
- SYNE1 (spectrin repeat containing nuclear envelope protein 1)
- ZNF704 (zinc finger protein 704)
- PIAS2 (protein inhibitor of activated STAT 2)
- NR1H2 (nuclear receptor subfamily 1 group H member 2)
- POGLUT1 (protein O-glucosyltransferase 1)
- GADD45GIP1 (GADD45G interacting protein 1)
- CXCR2 (C-X-C motif chemokine receptor 2)
- SGSM1 (small G protein signaling modulator 1)
- YEATS2 (YEATS domain containing 2)
- EIF3CL (eukaryotic translation initiation factor 3 subunit C like)
- SLC7A8 (solute carrier family 7 member 8)
- ZBTB26 (zinc finger and BTB domain containing 26)
- RAB25 (RAB25, member RAS oncogene family)
- ZC3H6 (zinc finger CCCH-type containing 6)
- RAB39A (RAB39A, member RAS oncogene family)
- TLE5 (TLE family member 5, transcriptional modulator)
- FAM161B (FAM161 centrosomal protein B)
